Organism: Caenorhabditis elegans
Source: WormBase development annotations

Genes expressed at this stage: WBPaper00040986 (100):
- swsn-7 (ARID domain-containing protein;SWI/SNF chromatin remodeling complex subunit swsn-7)
- pros-1 (Homeobox protein prospero homolog 1)
- attf-2 (AT hook Transcription Factor family)
- ceh-32 (Homeobox protein ceh-32)
- F16B12.6 (DUF7747 domain-containing protein)
- nhr-171 (Nuclear receptor domain-containing protein)
- mep-1 (MOG interacting and ectopic P-granules protein 1)
- saeg-2 (Suppressor of activated egl-4 protein 2)
- hnd-1 (Hand transcription factor 1)
- cep-1 (Transcription factor cep-1)
- nhr-67 (Nuclear hormone receptor family member nhr-67)
- ceh-43 (Homeobox domain-containing protein;Homeobox protein ceh-43)
- ceh-16 (Homeobox protein engrailed-like ceh-16)
- rbm-26 (C3H1-type domain-containing protein;RRM domain-containing protein)
- tbx-9 (T-box transcription factor tbx-9)
- ceh-6 (Homeobox protein ceh-6)
- vab-7 (Homeobox protein vab-7)
- die-1 (C2H2-type domain-containing protein)
- lin-26 (Transcription factor lin-26)
- nhr-79 (Nuclear hormone receptor family member nhr-79;Nuclear receptor domain-containing protein)
- lin-32 (Protein lin-32)
- rad-54.L2 (Helicase ARIP4;Helicase ATP-binding domain-containing protein)
- hlh-16 (BHLH domain-containing protein)
- hlh-1 (Myoblast determination protein 1 homolog)
- isw-1 (Chromatin-remodeling complex ATPase chain isw-1)
- moe-3 (CCCH-type zinc finger protein moe-3)
- ges-1 (Gut esterase 1)
- nhr-68 (NR LBD domain-containing protein;Nuclear hormone receptor family member nhr-68)
- elt-2 (Transcription factor elt-2)
- T22C8.3 (C2H2-type domain-containing protein)
- tbx-38 (T-box protein 38)
- pha-4 (Defective pharyngeal development protein 4)
- ama-1 (DNA-directed RNA polymerase II subunit RPB1)
- eef-1A.1 (Elongation factor 1-alpha)
- fkh-4 (Forkhead box protein fkh-4)
- elt-6 (Transcription factor elt-6)
- nhr-49 (NR LBD domain-containing protein;Nuclear hormone receptor family member nhr-49)
- tlp-1 (Zinc finger protein tlp-1)
- ref-1 (Regulator of fusion ref-1)
- ceh-41 (Homeobox domain-containing protein)
- dhhc-10 (Palmitoyltransferase)
- tbx-11 (Putative T-box protein 11)
- nhr-69 (Nuclear hormone receptor family member nhr-69)
- zip-9 (BZIP domain-containing protein)
- lin-13 (Zinc finger protein lin-13)
- pgp-3 (Multidrug resistance protein pgp-3)
- lin-39 (Homeobox protein lin-39)
- nfyb-1 (Nuclear transcription factor Y subunit nfyb-1)
- ceh-21 (Homeobox protein ceh-21)
- tps-2 (Alpha,alpha-trehalose-phosphate synthase;Trehalose-6-phosphate phosphatase C-terminal domain-containing protein)
- pbrm-1 (Bromo domain-containing protein;HMG box domain-containing protein)
- mnm-2 (Zinc finger protein mnm-2)
- myrf-2 (Myelin regulatory factor homolog 2, N-terminal)
- unc-130 (Forkhead box protein unc-130)
- lin-11 (Protein lin-11)
- sup-37 (C2H2-type domain-containing protein)
- ref-2 (Zinc finger transcription factor ref-2)
- tbx-35 (T-box transcription factor tbx-35)
- elt-1 (GATA-type domain-containing protein;Transcription factor elt-1)
- sdz-28 (BTB domain-containing protein)
- F21D5.9 (C2H2-type domain-containing protein)
- lin-1 (ETS domain-containing protein)
- pal-1 (Homeobox protein pal-1)
- lsy-27 (Zinc finger protein lsy-27)
- cnd-1 (Neurogenic differentiation factor 1)
- R144.3 (C2H2-type domain-containing protein)
- dpy-31 (Zinc metalloproteinase dpy-31)
- mir-57 (ncRNA)
- C25D7.10 (TPT domain-containing protein)
- nhr-25 (Nuclear hormone receptor family member nhr-25)
- glp-1 (glp-1/Notch intracellular domain)
- pgp-2 (ABC-type xenobiotic transporter)
- cdc-5L (Cell division cycle 5-like protein)
- madf-10 (MADF domain-containing protein)
- dpl-1 (Transcription factor dpl-1)
- zip-8 (bZIP transcription factor 8)
- sdz-38 (C2H2-type domain-containing protein)
- egl-5 (Homeobox protein egl-5)
- tbx-8 (T-box transcription factor tbx-8)
- hmg-1.2 (High mobility group protein 1.2)
- gadr-1 (pseudo)
- ceh-36 (Homeobox protein ceh-36)
- B0310.2 (C2H2-type domain-containing protein;Putative zinc finger protein B0310.2)
- sma-9 (Transcription factor sma-9)
- alr-1 (Homeobox ARX homolog alr-1)
- nhr-23 (Nuclear hormone receptor family member nhr-23)
- C50F7.5 (Basic proline-rich protein)
- mel-28 (Protein mel-28)
- dsl-1 (Delta-like protein dsl-1)
- eor-1 (C2H2-type domain-containing protein;Zinc finger protein)
- hlh-26 (Helix-loop-helix protein 26)
- nob-1 (Homeobox protein nob-1)
- tbx-37 (T-box protein 37)
- attf-4 (AT hook-containing protein attf-4)
- nhr-2 (Nuclear hormone receptor family member nhr-2)
- lir-2 (C2H2-type domain-containing protein)
- mab-5 (Homeobox protein mab-5)
- dmd-4 (Doublesex- and mab-3-related transcription factor dmd-4)
- lgmn-1 (legumain)
- egl-27 (Egg-laying defective protein 27;GATA-type domain-containing protein)

Life stage: 238 min post first-cleavage Ce
The time period encompassing the 238th minute post first cleavage at 20 Centigrade with respect to Sulston's lineage tree.
Identifier: WBls:0000349
Parent terms: is a occurrent; is a C. elegans life stage occurring during gastrulation; part of gastrulating embryo Ce
